Organism: Homo sapiens
Source: miEAA, miRWalk GO mature

microRNAs (31):
hsa-let-7a-5p, hsa-let-7i, hsa-let-7i-5p, hsa-miR-1-3p, hsa-miR-101-3p, hsa-miR-106a-5p, hsa-miR-10a-5p, hsa-miR-124-3p, hsa-miR-125b-5p, hsa-miR-132-3p, hsa-miR-133b, hsa-miR-146a-5p, hsa-miR-148a-3p, hsa-miR-148b-3p, hsa-miR-155-5p, hsa-miR-16-5p, hsa-miR-181b-5p, hsa-miR-183-5p, hsa-miR-191-5p, hsa-miR-199a-5p, hsa-miR-21-5p, hsa-miR-296-3p, hsa-miR-30c-5p, hsa-miR-320a-3p, hsa-miR-335-5p,
hsa-miR-33a-5p, hsa-miR-34a-5p, hsa-miR-424-5p, hsa-miR-7-5p, hsa-miR-744-5p, hsa-miR-877-3p

microRNA set: GO0051930 regulation of sensory perception of pain
